Organism: Macaca mulatta
Source: Gene Ontology annotations
Aspect: biological process
Evidence codes: IEA electronic annotation

Genes annotated directly (1):
- SCN9A (sodium voltage-gated channel alpha subunit 9): involved in, IEA

Further genes annotated to more specific terms (1):
- CNTNAP1 (contactin associated protein 1)

GO term: action potential propagation
The propagation of an action potential along the plane of an excitable membrane. Action potentials typically propagate once triggered because the depolarization of adjacent membrane regions due to an action potential crosses the firing threshold.
Identifier: GO:0098870
Parent terms: is a action potential
Child terms with annotated genes: neuronal action potential propagation (1)
